# Hematopoietic Cell Lineage: B-cell

Organism: Homo sapiens
Source: Enrichr library Elsevier Pathway Collection
Set type: genes taking part in a curated pathway
Resource: http://www.transgene.ru/disease-pathways/

Genes (38):
AHR BLNK BMI1 BMP2 CCN3 CD19 CD24 CD27 CD34 CD38 CD7 CD70 CD79A CD79B CDH2 CXCL12 CXCR4 EBF1 FLT3 GATA2 GFI1 HES1 IGHM IGLL1 IKZF1
ITGA6 MME NFIB NOTCH1 PAX5 PROCR PTPRC SPI1 SPN TCF3 THY1 VPREB1 WNT3A
